Organism: Mus musculus
Source: miEAA, GO Annotations indirect mature

microRNAs (107):
mmu-let-7a-5p mmu-let-7b-5p mmu-let-7c-5p mmu-let-7d-5p mmu-let-7e-5p mmu-let-7f-5p mmu-let-7g-5p mmu-let-7i-5p mmu-miR-10a-5p mmu-miR-10b-5p mmu-miR-1187 mmu-miR-1198-5p mmu-miR-1199-5p mmu-miR-124-5p mmu-miR-128-3p mmu-miR-130a-3p mmu-miR-142a-3p mmu-miR-144-3p mmu-miR-149-5p mmu-miR-153-3p mmu-miR-184-3p mmu-miR-1843a-5p mmu-miR-1896 mmu-miR-1903 mmu-miR-1934-5p
mmu-miR-193b-3p mmu-miR-1949 mmu-miR-1953 mmu-miR-1955-3p mmu-miR-1958 mmu-miR-1961 mmu-miR-1967 mmu-miR-19a-3p mmu-miR-200c-3p mmu-miR-202-3p mmu-miR-207 mmu-miR-212-5p mmu-miR-221-3p mmu-miR-222-3p mmu-miR-24-3p mmu-miR-25-3p mmu-miR-27a-3p mmu-miR-27b-3p mmu-miR-28a-5p mmu-miR-296-5p mmu-miR-29a-3p mmu-miR-301b-3p mmu-miR-3064-5p mmu-miR-3082-5p mmu-miR-3085-3p
mmu-miR-3087-3p mmu-miR-3097-3p mmu-miR-30e-5p mmu-miR-31-5p mmu-miR-3100-5p mmu-miR-3104-5p mmu-miR-3112-5p mmu-miR-32-5p mmu-miR-329-3p mmu-miR-339-5p mmu-miR-3470a mmu-miR-350-3p mmu-miR-362-3p mmu-miR-363-3p mmu-miR-367-3p mmu-miR-376b-3p mmu-miR-381-3p mmu-miR-425-5p mmu-miR-431-5p mmu-miR-448-3p mmu-miR-450b-3p mmu-miR-466a-5p mmu-miR-466d-5p mmu-miR-466e-5p mmu-miR-466f-3p
mmu-miR-466g mmu-miR-466i-3p mmu-miR-466i-5p mmu-miR-466k mmu-miR-466l-3p mmu-miR-466l-5p mmu-miR-466m-3p mmu-miR-466o-3p mmu-miR-466p-5p mmu-miR-470-5p mmu-miR-5099 mmu-miR-5101 mmu-miR-511-3p mmu-miR-5135 mmu-miR-539-3p mmu-miR-665-3p mmu-miR-669e-5p mmu-miR-669f-3p mmu-miR-669i mmu-miR-669j mmu-miR-673-5p mmu-miR-692 mmu-miR-695 mmu-miR-697 mmu-miR-705
mmu-miR-706 mmu-miR-708-5p mmu-miR-713 mmu-miR-717 mmu-miR-92a-3p mmu-miR-92b-3p mmu-miR-98-5p

microRNA set: cytokine binding (GO:0019955)
